# QUERCETIN DIHYDRATE

Organism: Homo sapiens
Source: DGIdb

Targets (7):
- POLK (DNA polymerase kappa): DTC
- POLH (DNA polymerase eta): DTC
- APEX1 (apurinic/apyrimidinic endodeoxyribonuclease 1): DTC
- BLM (BLM RecQ like helicase): DTC
- POLI (DNA polymerase iota): DTC
- WRN (WRN RecQ like helicase): DTC
- POLB (DNA polymerase beta): DTC
